GO term: sarcosine dehydrogenase activity
Species: Mus musculus
Database: Gene Ontology annotations
Description: Catalysis of the reaction: sarcosine + H2O + electron-transfer flavoprotein = glycine + formaldehyde + reduced electron-transfer flavoprotein.
Identifier: GO:0008480
Parent terms: is a oxidoreductase activity, acting on the CH-NH group of donors, flavin as acceptor
Aspect: molecular function
Evidence codes: IBA biological aspect of ancestor; IEA electronic annotation; ISO sequence orthology; ISS sequence or structural similarity

Genes annotated directly (1):
- Sardh (sarcosine dehydrogenase): enables, IEA; ISS; IBA; ISO
